GO term: xenobiotic transport
Species: Schizosaccharomyces pombe
Database: Gene Ontology annotations
Description: The directed movement of a xenobiotic into, out of or within a cell, or between cells, by means of some agent such as a transporter or pore. A xenobiotic is a compound foreign to the organism exposed to it. It may be synthesized by another organism (like ampicilin) or it can be a synthetic chemical.
Identifier: GO:0042908
Parent terms: is a transport
Child terms with annotated genes: xenobiotic export from cell (8)
Aspect: biological process
Evidence codes: IEA electronic annotation

Genes annotated directly (1):
- abc4 (vacuolar phytochelatin and glutathione S-conjugate ABC family transmembrane transporter Abc4): involved in, IEA

Further genes annotated to more specific terms (8):
bfr1 caf5 mfs1 pmd1 prt1 SPOM_SPAC11D3.06 SPOM_SPAC323.07C SPOM_SPCC4B3.13
